Organism: Sus scrofa
Source: Gene Ontology annotations
Aspect: biological process
Evidence codes: IEA electronic annotation

Genes annotated directly (2):
- ARC (activity regulated cytoskeleton associated protein): involved in, IEA
- IQSEC2 (IQ motif and Sec7 domain ArfGEF 2): involved in, IEA

Further genes annotated to more specific terms (3):
AGER GRID2 KCNB1

GO term: regulation of long-term synaptic depression
Any process that modulates the frequency, rate or extent of long term synaptic depression.
Identifier: GO:1900452
Synonyms: regulation of long term synaptic depression
Parent terms: is a regulation of synaptic plasticity
Regulates: regulates long-term synaptic depression
Child terms with annotated genes: negative regulation of long-term synaptic depression (1); positive regulation of long-term synaptic depression (2)
